SON (SON DNA and RNA binding protein)
Homo sapiens, ChEA3 tissue library, liver

Content: genes co-expressed with the factor in samples of this tissue

Co-expressed genes (300):
ANKRD17, NIPBL, KMT2C, CNOT1, TET3, UBR5, USP34, CHD2, RANBP2, UBR4, MED13L, KMT2A, ARID1B, SFPQ, GPATCH2L, AGO2, TRRAP, BIRC6, NR2C2, SMCHD1, SMG1, NKTR, HECTD4, NF1, EP300,
VPS13A, ZNF445, VPS13B, NCBP3, CHD4, DYRK1A, ZNF207, PEAK1, ZFC3H1, CHD1, RICTOR, SETD2, ANKLE2, NUP153, REV3L, HIPK1, NSD1, NSD3, CREBBP, SREK1, UBN2, SRRM2, PIKFYVE, SCAF8, HERC1,
OGT, ILF3, PSME4, RBM28, ARID2, TCERG1, RIF1, DDX3X, LRBA, NUP98, KANSL1, TRA2B, BDP1, PRRC2C, HERC2, MGA, KAT6A, TRIP12, ANKRD11, BAZ1B, TATDN2P2, ATRX, SMG1P3, MSH6, ZNF431,
ANKRD36, RALGAPB, VPS13C, AP000769.1, CLASP2, HNRNPH1, BRAF, SETD5, WDFY3, CHD7, BLTP1, SMG1P1, TUT4, ZNF621, BTAF1, ASXL2, ATAD2B, TRIM33, MACF1, RAPGEF6, TAF1, RPAP2, HNRNPU, MSI2, KDM3B,
HSP90AA1, YLPM1, HNRNPA2B1, KMT2E, ARID1A, ALMS1, SETX, UTRN, MDM4, CCDC14, GOLGB1, PRR14L, DHX36, XPO1, ZNF609, DDHD1, PRP4K, AGO3, WNK1, FAM13B, PHIP, SPEN, HELLS, NOPCHAP1, EPG5,
TASOR2, EWSR1, BAZ2A, INO80, DHX15, RLIM, NAA15, MIPOL1, ARFGEF1, GSE1, RP1-168P16.3, RBM12B, SCAF11, NAA25, NSD2, PDS5A, SMG1P4, AHCTF1, NPIPB9, KNTC1, CFLAR, ZNF8, POU2F1, DDX17, KMT2D,
ASH1L, BOD1L1, TPR, ZC3HAV1, HUWE1, ARIH1, SUGP2, RP11-631M6.3, SYNJ1, UBR1, NFAT5, AFF1, FUBP1, BPTF, CBX5, USP49, GK5, ZNF460, USP9X, FRYL, CCDC144BP, INO80D, SF3B1, SFT2D2, GTF2I,
KPNA5, FBXO11, TTC3, ZNF551, RSRC2, ICE1, DMTF1, SENP6, TOP2B, BLOC1S6, RP11-188C12.2, SZT2, KLC1, SFSWAP, MACROH2A1, POLR1A, ASTN2, JMJD1C, SIN3A, ATXN1L, LATS1, ZNF37BP, RGPD8, UBXN7, XPO4,
ZNF708, USP24, EPC2, ZBTB35, DMXL1, CHD6, PSMD10P1, ANAPC1, MMS22L, DIDO1, SF3B3, MATR3, GIGYF2, CEP97, ZKSCAN8, QSER1, MED13, LRCH3, ZNF292, ZZEF1, EP400, CLTC, CEP295, PRKDC, CPLANE1,
DYNC1H1, FER, EMSY, ADNP2, APC, CHD9, NCOR1, KDM5A, UBN1, TEX10, BRWD1, POLE, PCNX4, CPSF6, PAXBP1, LIG3, ZNF154, INTU, RBM5, INTS6L, DENND4A, KDM6A, TMEM131, DCDC2B, ZNF451,
MARK2P8, MYCBP2, PRPF40A, SMG1P5, REL, NBPF19, HP1BP3, MORC4, LCOR, AGFG1, TOPBP1, RP11-39E3.4, FNIP1, CHD8, RBM39, STARD9, PLEKHG2, TBC1D8B, CCDC88A, NUTM2G, DPY19L3, TMEM45A, ZNF43, CCNT1, BRD2,
ELF2, U2SURP, SBNO1, HNRNPC, ZSCAN25, CDK13, VPS13D, USP37, DNAJC10, RP11-43D4.2, ZFYVE26, GCC2, SMAD2, ZNF507, TTF2, RP11-30L15.4, RP1-224A6.8, FAM241A, ZNF519, SLC24A1, RPL7P7, RB1CC1, SMCR8, SP1, PUM2
